Organism: Homo sapiens
Source: Gene Ontology annotations
Aspect: molecular function
Evidence codes: IDA direct assay; IEA electronic annotation

Genes annotated directly (2):
- SHMT1 (serine hydroxymethyltransferase 1): enables, IDA PMID:38615009; IEA
- SHMT2 (serine hydroxymethyltransferase 2): enables, IDA PMID:38615009; IEA

GO term: hydroxytrimethyllysine aldolase activity
Catalysis of the reaction: (3S)-3-hydroxy-N(6),N(6),N(6)-trimethyl-L-lysine = 4-(trimethylamino)butanal + glycine.
Identifier: GO:0120567
Synonyms: HTMLA
Parent terms: is a aldehyde-lyase activity
